Organism: Homo sapiens
Source: TransmiR v3, ChIP-seq

Level 1: binding at a predicted promoter (221):
hsa-mir-3619, hsa-mir-1289-1, hsa-mir-4530, hsa-mir-3117, hsa-mir-6799, hsa-mir-1245b, hsa-mir-7850, hsa-mir-4326, hsa-mir-4736, hsa-mir-4649, hsa-mir-4425, hsa-mir-6883, hsa-mir-103a-1, hsa-mir-3648-2, hsa-mir-190b, hsa-mir-548v, hsa-mir-3919, hsa-mir-4737, hsa-mir-6124, hsa-mir-5188, hsa-mir-5197, hsa-mir-181c, hsa-mir-33b, hsa-mir-3907, hsa-mir-1537,
hsa-mir-6754, hsa-mir-6732, hsa-mir-93, hsa-mir-4263, hsa-mir-6860, hsa-mir-320b-2, hsa-mir-4749, hsa-mir-181d, hsa-mir-8078, hsa-mir-621, hsa-mir-1305, hsa-mir-4296, hsa-mir-4511, hsa-mir-297, hsa-mir-10401, hsa-mir-4674, hsa-mir-6716, hsa-mir-7854, hsa-mir-1293, hsa-mir-4787, hsa-mir-149, hsa-mir-6724-2, hsa-mir-4521, hsa-mir-7150, hsa-mir-6724-3,
hsa-mir-299, hsa-mir-1180, hsa-mir-6863, hsa-mir-3648-1, hsa-mir-1200, hsa-mir-6828, hsa-mir-151a, hsa-mir-329-2, hsa-mir-4496, hsa-mir-4483, hsa-mir-23a, hsa-mir-145, hsa-mir-6889, hsa-mir-6814, hsa-mir-4708, hsa-mir-380, hsa-mir-4266, hsa-mir-4276, hsa-mir-1193, hsa-mir-411, hsa-mir-219a-1, hsa-mir-603, hsa-mir-211, hsa-mir-6886, hsa-mir-4660,
hsa-mir-613, hsa-mir-365b, hsa-mir-548aj-1, hsa-mir-143, hsa-mir-6078, hsa-mir-548z, hsa-mir-6074, hsa-mir-543, hsa-mir-1197, hsa-mir-584, hsa-mir-3122, hsa-mir-6843, hsa-mir-27a, hsa-mir-12122, hsa-mir-3194, hsa-mir-106b, hsa-mir-629, hsa-mir-7853, hsa-mir-24-2, hsa-mir-7113, hsa-mir-29c, hsa-mir-4725, hsa-mir-4465, hsa-mir-3128, hsa-mir-648,
hsa-mir-758, hsa-mir-3617, hsa-mir-4669, hsa-mir-9898, hsa-mir-26b, hsa-mir-7112, hsa-mir-646, hsa-mir-548j, hsa-mir-7-1, hsa-mir-10523, hsa-mir-4285, hsa-mir-6775, hsa-mir-8085, hsa-mir-4648, hsa-mir-3646, hsa-mir-548s, hsa-mir-323a, hsa-mir-4796, hsa-mir-6800, hsa-mir-7-3, hsa-mir-1245a, hsa-mir-4258, hsa-mir-3614, hsa-mir-3649, hsa-mir-495,
hsa-mir-4280, hsa-mir-4678, hsa-mir-4513, hsa-mir-3926-2, hsa-mir-7847, hsa-mir-3124, hsa-mir-3159, hsa-mir-6876, hsa-mir-11401, hsa-mir-335, hsa-mir-6724-1, hsa-mir-3059, hsa-mir-10399, hsa-mir-1284, hsa-mir-3668, hsa-mir-6772, hsa-mir-6090, hsa-mir-4420, hsa-mir-3605, hsa-mir-619, hsa-mir-4298, hsa-mir-329-1, hsa-mir-9986, hsa-mir-298, hsa-mir-6730,
hsa-mir-10526, hsa-mir-5010, hsa-mir-6801, hsa-mir-1296, hsa-mir-29b-2, hsa-mir-12118, hsa-mir-6810, hsa-mir-6773, hsa-mir-4289, hsa-mir-6731, hsa-mir-12136, hsa-mir-4803, hsa-mir-6809, hsa-mir-5689, hsa-mir-4472-2, hsa-mir-1302-5, hsa-mir-4672, hsa-mir-649, hsa-mir-101-2, hsa-mir-10396a, hsa-mir-548at, hsa-mir-379, hsa-mir-125b-1, hsa-mir-548u, hsa-mir-10527,
hsa-mir-7848, hsa-mir-4691, hsa-mir-4663, hsa-mir-661, hsa-mir-554, hsa-mir-3927, hsa-mir-494, hsa-mir-759, hsa-mir-5186, hsa-mir-4645, hsa-mir-6777, hsa-mir-4492, hsa-mir-568, hsa-mir-601, hsa-mir-548aq, hsa-mir-3183, hsa-mir-30a, hsa-mir-3193, hsa-mir-3606, hsa-mir-612, hsa-mir-296, hsa-mir-3133, hsa-mir-181a-2, hsa-mir-5584, hsa-mir-7844,
hsa-mir-1302-10, hsa-mir-3196, hsa-mir-3688-2, hsa-mir-548d-2, hsa-mir-6512, hsa-mir-1226, hsa-mir-4793, hsa-mir-6811, hsa-mir-5787, hsa-mir-6853, hsa-mir-181b-2, hsa-mir-3148, hsa-mir-3198-2, hsa-mir-4758, hsa-mir-6504, hsa-mir-12115, hsa-mir-25, hsa-mir-6784, hsa-mir-582, hsa-mir-486-1, hsa-mir-6762

Level 2: binding at a promoter supported by high-throughput data (64):
- hsa-let-7a-2
- hsa-let-7a-3
- hsa-let-7b
- hsa-mir-100
- hsa-mir-1236
- hsa-mir-1243
- hsa-mir-1248
- hsa-mir-1278
- hsa-mir-1287
- hsa-mir-186
- hsa-mir-199a-1
- hsa-mir-21
- hsa-mir-28
- hsa-mir-29a
- hsa-mir-29b-1
- hsa-mir-30b
- hsa-mir-30d
- hsa-mir-3130-2
- hsa-mir-3134
- hsa-mir-3157
- hsa-mir-33a
- hsa-mir-3650
- hsa-mir-4293
- hsa-mir-4307
- hsa-mir-4435-1
- hsa-mir-4435-2
- hsa-mir-4444-1
- hsa-mir-4451
- hsa-mir-4458
- hsa-mir-4485
- hsa-mir-4506
- hsa-mir-4646
- hsa-mir-4657
- hsa-mir-4670
- hsa-mir-4673
- hsa-mir-4727
- hsa-mir-4738
- hsa-mir-4763
- hsa-mir-4769
- hsa-mir-4773-1
- hsa-mir-5009
- hsa-mir-5094
- hsa-mir-5193
- hsa-mir-548aw
- hsa-mir-548d-1
- hsa-mir-5692b
- hsa-mir-5702
- hsa-mir-6125
- hsa-mir-614
- hsa-mir-628
- hsa-mir-640
- hsa-mir-6516
- hsa-mir-6766
- hsa-mir-6802
- hsa-mir-6803
- hsa-mir-6804
- hsa-mir-6807
- hsa-mir-6827
- hsa-mir-6831
- hsa-mir-6859-3
- hsa-mir-6872
- hsa-mir-6875
- hsa-mir-711
- hsa-mir-8082

Transcription factor: SMARCA2 (SWI/SNF related BAF chromatin remodeling complex subunit ATPase 2)
